Organism: Homo sapiens
Source: ChEA3 tissue library, ovary
Content: genes co-expressed with the factor in samples of this tissue

Co-expressed genes (300):
ZNF440, ZNF627, ZNF564, ZNF559, ZNF844, ZNF558, CTD-2192J16.17, TMEM106B, TMEM68, ZNF100, ZNF561, TIA1, CTD-2557P19.4, AC093166.3, ZNF426, RP11-341D18.6, PROX2, TOGARAM1, C2orf92, AL360294.1, ZNF43, ZNF737, ZNF846, RP11-712B9.6, ZNF833P,
TRIM26BP, ZNF678, AC019185.2, ZNF799, ZNF441, SMIM31, OR7A19P, BBIP1, ZNF681, FLVCR1, RP11-109M19.4, UBE2L2, ELF2, RP11-525E9.1, ZNF121, WASH4P, PTPN4, MTND6P32, AJ239321.3, ZNF616, IFT70B, RAC1P5, ARGFXP2, RP11-108M12.2, HIGD1AP9,
ZNF700, KRTAP9-6, CTC-512J12.7, CYB5R4, RP11-478C6.2, H4C4, MTND3P12, TRBV24-1, ZFP82, RP11-707O23.5, RP11-260A9.1, OR7E13P, RHEBP1, CDC42BPG, ALG1L12P, AC005477.1, RP11-810F22.1, FAM218A, CHD9, MYBPC2, RP11-397P13.6, ARMH4, RP11-39E3.5, ZNF136, COP1,
ADAM20P1, AGL, MPPED2, KIF28P, OR7E16P, LYPLA2P3, CIRSR, RP11-1H15.1, AC133965.1, USP41P, TRAV24, PXMP4, ZNF546, ZNF730, ZNF365, SFXN2, C3orf49, USP9YP3, ZNF709, PEAK1, RP11-301M17.1, TRBV16, SPAST, PPM1AP1, OR52E4,
TRBV15, DMAC2L, ZNF529, KANSL1L, KCTD19, APELA, L2HGDH, CAND1, AC093826.1, ZNF541, TRBV5-7, ATP5F1AP4, AP006285.1, AP006285.2, HMGXB4, ZNF28, RP11-259P15.4, RP11-588L15.1, H1-5, ZMYM6, SAMD13, ZNF542P, RGS9, CYP4F62P, RP11-288H12.3,
MTND1P17, CARF, CCDC186, ZNF506, HELB, FMO5, SLC30A6, GBP6, ZNF485, RP11-752P2.1, GCNT7, H3P26, PPP1R12B, PIN4P1, ZNF788P, RP11-157K17.5, KIAA0825, ATP10B, AC005086.3, ZNF454, DLEU7, XPO1, ANKRD18EP, YIPF4, RP3-511B24.5,
NDUFB1, SRGAP2B, ZNF268, ZNF701, EPB41L4A, S100PBP, VPS50, AC003002.4, KICS2, TRIM4, CTC-559E9.6, ADI1, RP11-758M4.3, AP000889.1, HNRNPA1P54, ZNF20, ZNF549, RPL39P3, ZNF626, PPEF2, KIN, KLHL15, ENTREP2, CCDC125, ZYG11B,
UGT8, ZNF253, RPL21P135, TMEM67, CTD-2146O16.1, DYNC1I2P1, ZNF670, CTD-2555K7.3, CTD-2554C21.2, SAXO6, ZNF791, ZNF254, FAM221A, ZNF322, MYF6, PRSS27, CTAGE15, RP3-472M2.2, BCL2L14, RP5-890O15.3, RP11-144O23.8, NOPCHAP1, ZNF528, GATAD1, NRSN1,
ALG10B, ZNF451, KRT8P50, MDM4, ZNF813, CEBPZOS, AL354828.1, MIPOL1, PCDHGA8, ZNF101, MTCYBP10, GPATCH2L, ZNF124, USP15, SCAI, ZNF493, SERPINI2, ZNF519, PPIP5K2, ZC3H11D, RPAP2, MON2, H1-3, VN1R85P, CXorf38,
BMPR1A, SLC52A1, RP11-468H14.1, ING4, TRIM67, QTMAN, RSBN1L, KLHDC2, ZNF708, CASP8, CPEB4, PIBF1, ZNF677, ASTN2, ZDHHC21, ZNF443, SRMP2, SPDYE21, RTKN2, PCDHB15, PRR27, CHRM4, KPNA5, HNRNPLL, TXNDC15,
KCNB1, TIGD1, POU2AF1, RAP1B, RP11-298A10.1, PLAC1, SEPTIN7P2, ZNF354B, STK33, ZNF562, CTD-2623N2.3, ZNF180, AZU1, OR7E128P, ZNF66, H3C8, AGO3, ZNF432, KLHL24, RICTOR, HHLA2, EIF4A2, RP11-1217F2.17, GLRX5, BLOC1S6,
H2AC7, ACADSB, DPY19L4, NAGK, ZSCAN18, CHSY1, ZNF382, AP4S1, TMEM45A, PCMTD1, GOLM2, DUSP19, FAM228B, TRIM72, IGKV1OR9-2, ADAMTSL3, ATXN3, H2BC4, CTB-159G17.4, NIPAL2, KIAA1328, RP11-128B16.5, HLA-F, FAM241A, ZNF445

Transcription factor: ZNF266 (zinc finger protein 266)
